Gene list: HP_ALIEN_LIMB_PHENOMENON
Species: Homo sapiens
Database: MSigDB 2026.2.Hs, Human Phenotype Ontology
Description: Alien limb phenomenon. Alien limb phenomenon refers to involuntary motor activity of a limb in conjunction with the feeling of estrangement from that limb. [PMID:23572346]
Exact source: HP:0032506

Members (5):
SLC9A6, CACNA1A, ATP1A2, PRRT2, SCN1A
